# Generalized arterial calcification

Organism: Homo sapiens
Source: Human Phenotype Ontology gene annotations

Calcification, that is, pathological deposition of calcium salts, affecting arteries distributed throughout the body.

Genes with this phenotype in their diseases (2):
- ABCC6 (ATP binding cassette subfamily C member 6): Generalized arterial calcification of infancy (ORPHA:51608, very frequent); arterial calcification, generalized, of infancy, 1 (OMIM:208000, 2/2)
- ENPP1 (ectonucleotide pyrophosphatase/phosphodiesterase 1): Generalized arterial calcification of infancy (ORPHA:51608, very frequent); arterial calcification, generalized, of infancy, 1 (OMIM:208000, 2/2)

Identifier: HP:0004940
Synonyms: Generalised arterial calcification
Parent terms: is a Arterial calcification
